microRNA set: Tpmt
Species: Mus musculus
Database: miEAA, miRTarBase mature

microRNAs (8):
- mmu-miR-1195
- mmu-miR-1306-5p
- mmu-miR-24-3p
- mmu-miR-3089-5p
- mmu-miR-3106-5p
- mmu-miR-324-3p
- mmu-miR-493-3p
- mmu-miR-546
